Organism: Homo sapiens
Source: Gene Ontology annotations
Aspect: biological process
Evidence codes: IDA direct assay

Genes annotated directly (4):
- MIR29B1 (microRNA 29b-1): involved in, IDA PMID:20570858
- MIR29A (microRNA 29a): involved in, IDA PMID:20570858
- MIR29C (microRNA 29c): involved in, IDA PMID:20570858
- MIR409 (microRNA 409): involved in, IDA PMID:20570858

GO term: negative regulation of circulating fibrinogen levels
Any process that reduces the quantity of fibrinogen circulating in the bloodstream.
Identifier: GO:0061754
Parent terms: is a regulation of circulating fibrinogen levels
